microRNA set: GO0001932 regulation of protein phosphorylation
Species: Homo sapiens
Database: miEAA, miRWalk GO mature

microRNAs (50):
hsa-let-7a-5p, hsa-let-7b-5p, hsa-let-7i-5p, hsa-miR-1-3p, hsa-miR-101-3p, hsa-miR-103a-3p, hsa-miR-122-5p, hsa-miR-124-3p, hsa-miR-132-3p, hsa-miR-138-5p, hsa-miR-148b-3p, hsa-miR-149-5p, hsa-miR-155-5p, hsa-miR-16-5p, hsa-miR-17-5p, hsa-miR-186-5p, hsa-miR-18a-3p, hsa-miR-193b-3p, hsa-miR-197-3p, hsa-miR-199a-5p, hsa-miR-19a-3p, hsa-miR-19b-3p, hsa-miR-20a-5p, hsa-miR-21-5p, hsa-miR-214-3p,
hsa-miR-217-5p, hsa-miR-222-3p, hsa-miR-23b-3p, hsa-miR-25-3p, hsa-miR-26a-2-3p, hsa-miR-26a-5p, hsa-miR-26b-5p, hsa-miR-30b-5p, hsa-miR-30c-5p, hsa-miR-30d-5p, hsa-miR-320a-3p, hsa-miR-324-3p, hsa-miR-330-5p, hsa-miR-331-3p, hsa-miR-335-5p, hsa-miR-375-3p, hsa-miR-378a-3p, hsa-miR-423-3p, hsa-miR-484, hsa-miR-615-3p, hsa-miR-760, hsa-miR-92a-3p, hsa-miR-92b-3p, hsa-miR-93-5p, hsa-miR-98-5p
